Organism: Pseudomonas syringae pv. tomato DC3000
Source: iModulonDB, dataset modulome
Method: independent component analysis of an RNA expression compendium
Expression variance explained: 0.08%

Member genes:
- PSPTO_2240: helix-turn-helix domain-containing protein [Transcription]
- kdpF (PSPTO_2241): K(+)-transporting ATPase subunit F
- tnpB (PSPTO_2436): IS66 family insertion sequence element accessory protein TnpB [Replication, recombination and repair]
- PSPTO_RS14305: hypothetical protein
- PSPTO_RS17155: hypothetical protein
- PSPTO_3416: phage holin, lambda family [Function unknown]
- PSPTO_RS21030: DUF4224 domain-containing protein
- PSPTO_RS21615: DUF1534 domain-containing protein
- PSPTO_RS25695: helix-turn-helix domain-containing protein
- PSPTO_RS26720: DUF1534 domain-containing protein
- PSPTO_RS27115: DUF1534 domain-containing protein
- PSPTO_RS29665: hypothetical protein

iModulon: single_gene_2 iModulon
Function: helix-turn-helix domain-containing protein, IS element, holin, kdpF, genes of unknown function
Category: Noise
